LINC02907 (Homo sapiens): relations recorded in curated interaction databases

LINC02907 interacts with NOTCH1 (BioGRID) [PMID 27229929]; PRKN (BioGRID) [PMID 35256949]; PTPN11 (BioGRID) [PMID 27229929].